# retrograde transport, endosome to Golgi (GO:0042147)

Organism: Drosophila melanogaster
Source: FlyEnrichr library GO Biological Process 2018
Set type: genes annotated to a Gene Ontology biological process

Genes (28):
Rich, SIDL, Vps53, CG4074, Rab9, Rab6, Vps29, Membrin, Lrrk, Vti1b, Vps35, fab1, Vps51, Arl5, Vps26, Snx1, IPIP, wash, Syx6, CG1116, Vps52, CG33635, mop, Vti1a, Snx6,
scat, CG2747, GCC185
